Transcription factor: STAT2 (signal transducer and activator of transcription 2)
Organism: Homo sapiens
Source: TFLink, small- and large-scale evidence (part 2 of 2)

Targets, continued:
HAMP, AGPAT4, SLC66A3, AARSD1, GMPR, CREM, NAT14, SATB1, ATPSCKMT, BECN1, PLEKHA6, AP1G2, SLC25A5, ACY3, ACTR2, INTS1, BIN1, FOXM1, CSK, PNPO, MTIF2, IFITM2, ZNF263, CRAT, COG3,
SGTA, SMPD1, PGBD1, ANTKMT, BCL7A, BCL2L2, ZNF449, PPIB, RARA, DAZAP1, SCARB2, RPL17-C18orf32, IRF2BP1, AGPS, LIPT1, ATP5ME, DHRS3, CASC3, TUBGCP3, LYRM2, USP4, KIAA1143, TCAIM, DDX51, TRAF4,
CAP1, SLCO4C1, CYP46A1, KMT5A, C3orf38, CLASP2, PTGES3L, MAOA, PIGG, SYNRG, ASNSD1, SLC35F5, ZNF33B, SELENOM, CLCN7, ADGRG1, NIP7, GLYR1, DNAJC16, TCF25, SMIM26, TMEM259, EMC2, EHD1, TSC22D4,
VCP, MLEC, SPINK2, MRPL9, MAP3K10, ITGB1BP1, KANTR, TSPAN18, KIF2A, MRPL50, CZIB, TRAPPC6B, TNFSF9, FBXW9, SLC7A6OS, EED, LRRC59, CFAP96, TTC13, OGT, ADHFE1, EPCAM, LONRF1, DHX8, GPRASP3,
SLC39A3, MRPL43, ESF1, ABCC10, CCDC174, HERC5, TRAP1, SSR1, CMBL, C1orf35, PEX1, CENPQ, LCMT1, DYRK2, ZNF410, CCT4, ZNF764, HAPSTR1, SUPT7L, SMARCD1, CEP41, ZFAND1, SLC27A5, SQSTM1, EXPH5,
OSBPL10, MYL12A, PTOV1, IKBIP, PSMD10, CABLES2, MRPS28, CARNMT1, ZFAND3, PPIC, EDC3, BAG1, ASH2L, LRRC27, CWC25, ZNF614, LPXN, ZSCAN22, SYNE1, MTBP, IQUB, SSH3, BMS1, RFX1, LAMTOR4,
NOL10, BTNL8, ARB2A, ZFAND5, TDRD7, FAM241B, BTBD8, NADK, RCOR3, CHCHD2, ATP13A4, ARMCX3, MTHFD2, SPEF2, AXL, NDUFB1, OTUB1, BHLHE41, C15orf40, ATP6V1D, TATDN3, ERGIC3, PHF19, FMC1, DHX38,
NFKBIL1, MCTP1, HDAC5, CIP2A, LDHA, TPK1, GALNT12, ECSIT, CNOT6L, ARHGAP45, CENPS-CORT, FAM47E, NFIX, USP30, RRP15, PROSER3, MGAT1, APPBP2, ZNRF1, PKIA, PPP2R5B, IER5, HEMK2, ERI3, ZNF669,
NT5DC1, TIMM23B, IFI44L, FICD, PSMF1, U2SURP, NAA38, RBL2, DNAL1, TMEM208, HINT3, TIMM10B, PIPOX, AMPH, CC2D1A, COASY, TMC6, CDC20, SERPINB5, CDKN1C, CXXC5, TFR2, TBC1D17, ZBTB1, RAB21,
CNIH4, CENPK, ZNFX1, RBBP8, NLK, RNF216, KALRN, FAM131A, APRT, MICU1, EXOC7, ZNF584, CLEC7A, ATF7IP2, GALK2, ZNF510, HEBP2, DIP2A, ZMAT2, CRELD1, VMP1, NOL9, DSTN, CRLF2, RUFY2,
DNAAF8, SSR3, KLHDC10, POU2F1, PGM3, CTSL, RALBP1, AMDHD1, USP24, LDLR, MKS1, PRR3, NANOS2, IFIH1, SFT2D1, FAM117B, SNAI3, RUNX1, WDR83, TBPL1, VPS26C, AP2B1, SH2B1, SOD2, TAFA2,
ACRBP, RNF6, LUC7L2, TMX3, THG1L, RPL17, GABRE, SYT7, HDGF, UPF1, VEGFA, CEP57, FRG1, CTTN, VPS29, BTN3A3, C7orf25, BTBD19, TMEM87A, SAMD13, USO1, DNAJC25-GNG10, MGAT5, FASTKD5, CLINT1,
CFAP52, CDK13, CCDC15, MRPL40, TRIM31, PSRC1, MOV10, SNX33, IPO7, TARS1, FOXJ2, MRPL24, ADAT3, ZSCAN25, RANGRF, GNL1, DHRS1, CTR9, MTMR14, PSMD6, DDX10, UTP23, POLR2C, TBC1D12, ACKR2,
EHMT2, DDX46, RACK1, PTPA, PDCD1, GON7, ETFDH, RAB27A, PLCD3, MRPS34, GDF15, WDR55, GCA, TIMM44, RAB6A, EFHB, GTF2H4, MTRFR, KBTBD2, AQR, POU3F2, MORC2, CIAPIN1, HNRNPA0, ARRDC3,
USP3, SNAP29, PHLPP1, FAM220A, GAPVD1, BCAR1, CENPN, NPTN, ULBP3, NEDD9, ATF6, GSTCD, SCAF1, FBXW5, REV3L, SAT1, U2AF1L4, RMP64, DEK, DPY30, TRIM67, RPN2, COPZ1, COPS6, VIRMA,
AKR1D1, MCM6, TFRC, RELB, TRMT61B, STK11, FDX2, FAM53C, GATB, MTERF4, P2RY2, MBD4, CARINH, MED6, TSPAN31, ALDH3A1, ZBTB40, ARHGAP15, SPTLC1, MRTO4, CCNG2, DIXDC1, SECISBP2L, SCP2, COMMD6,
BCL7B, ULK3, STMN3, PCID2, SRSF11, RARS1, USP6NL, PTPN1, C21orf91, ZNF146, PDHX, RUFY1, CHD2, ADD1, MFAP3, USP15, ZCCHC9, BMPR2, MRFAP1, HSP90AB1, COQ8B, TMEM38A, BBX, AATF, ZNF581,
RNF146, BCL9L, BAIAP2L2, MRPS26, ITGA7, BCL2, ERC1, WASL, STOML1, PPIP5K2, PRKCI, PRKD1, EIF2AK2, LMLN, CDC37, DYNLT2B, APOBEC3D, MLST8, C2CD3, LRRC1, UBE4B, KSR2, LRSAM1, SLC35B1, ACTR3,
LIN52, MID1IP1, XRN1, IFNAR1, PHF11, TREX1, MAPK1, ACAA2, PCK2, STX8, RO60, EIF4A3, SEH1L, USP42, UQCRH, SEC13, HBP1, TRPV2, SH2D6, PITX1, MED20, EIF3A, FAR2, CCDC77, ATP6V0C,
CWF19L2, ARL2, ZFP91-CNTF, WDPCP, GORASP2, ARID1A, THAP10, CCT2, PDXDC1, IQGAP2, MAK, ZFYVE19, INPP5D, WDR53, DRG1, DNAJC30, TRAK2, KIF18A, RITA1, ABLIM1, PCDH12, HYPK, TMA16, MKNK1, SERINC4,
DTWD1, GVQW3, TIMM13, TMEM160, TNFAIP3, RSAD2, PANX1, IQCH, MAPK1IP1L, PLAA, EGLN3, PI16, TRIM21, SLC16A6, SELENOH, SOBP, REXO5, ZNF219, TWNK, CLN3, RAB3IL1, SNRPC, PCLAF, DOCK2, MRPL55,
MIEN1, CCN1, NEK8, UNC13B, SFPQ, SECTM1, C11orf98, PCNX4, GSPT1, PNPLA3, MED22, CCL15, TMEM87B, RAD18, ROBO3, EARS2, POLK, FTH1, STARD3, DCUN1D5, SLC33A1, ANKRD17, CAT, URB1, GTF3A,
TMEM248, NARS1, GET4, FRMD4B, RRP12, KNSTRN, JAG1, CHD9, STING1, SLC38A1, CCDC12, AP5M1, TMBIM4, EIF1AD, SNRPG, AEN, FBXO28, ARPC1A, TFPT, SMIM8, POLD1, RIPK1, GATAD2B, CREBRF, INTS4,
CMTR1, NPHP1, CALCOCO2, IFT57, MCTS1, PELI1, UQCC4, HJURP, TMEM230, SEMA4B, PDE7A, DCAF10, COPE, EXOSC9, GPATCH2, CCDC159, PER2, MYCBP2, TBX19, ANAPC11, SFT2D3, DHRS12, PTPRE, MPRIP, MUC1,
NDUFA3, RAB3GAP2, FANCC, BET1L, ACTN1, PTEN, KIAA0825, GNL3, PEX2, CCDC14, TLE4, ZNF2, C12orf60, DENND4B, ALDH2, EXOC6B, SEPTIN6, UROS, ADH5, MON1B, GPRC5C, BRPF1, NHLRC2, TFDP2, LRRCC1,
M6PR, NCBP2, NCOA7, SCARB1, ZNF839, SH2D4A, PGAM1, ISY1, PAXIP1, SFN, LRCH4, FBXW7, SMIM20, USP32, MRPL46, CLIC2, TRIAP1, TSNAX, CDK20, ABCC3, FGF7, ALDH3A2, RTRAF, NELFE, HOMER2,
IRF9, AMOTL2, TRIM14, MIGA1, ZNF19, TPM3, RESF1, ASIC1, SDHC, GTF2A1, GLIS2, NOP9, CDCA5, ATL1, PIAS1, CLDN4, UGGT2, PPP6R1, CTNNA1, HRAS, NFKBIA, LRCH3, ORMDL1, PTRH2, FAM131B,
CCDC83, ZNF862, NHP2, RMI2, MAPKBP1, DNAJB12, USP18, GLB1L, TIMM9, PGAP3, TBCE, SIRT6, CBR4, ORC1, MBOAT7, TIGD7, GPR183, JOSD1, TDG, KDM3A, FGFR4, PCNT, RPL39, ANKRD45, MYO10,
IFI35, TDRKH, MRPL3, SMG6, PRRC1, APOLD1, PCSK4, TARBP1, RUSF1, NDUFC1, BICD2, HACL2, DDX3X, GPR158, KLHL35, VPS11, NMD3, ZNF75A, CENPU, SLFN12L, MZF1, SYF2, CALM1, EFNA4, PGRMC1,
KHDRBS1, ZNF689, ERI2, ARL2BP, TNKS2, CWC22, GBF1, SLC15A4, TMEM69, INTS5, CEP89, CCDC102B, TMED10, RBMX2, KLRG1, TMEM161B, PIGZ, CIMIP6, SIPA1, TIMM17B, HMBOX1, CEP152, BAX, MED15, GNS,
DMXL2, LTBP4, POLR2G, CARS1, PAPOLG, CLCF1, RIOX1, ROR2, LSM8, GLS2, PRRG2, PACRGL, CCS, HSPA6, BCL2L13, SNRNP27, SNU13, ZGPAT, IRAG2, PPFIA3, SH3BP2, ITGB3BP, TOMM22, NES, SH2B3,
MDK, TPP2, XRCC1, FAM8A1, KLF10, CRNKL1, AREL1, C19orf38, TAF10, EIF5A2, PKNOX1, IQGAP3, H1-4, RDH13, MAU2, NFYB, HSH2D, RBCK1, HAVCR2, APOL1, BORCS5, DDX60L, RPF2, HNRNPL, ENO2,
COPS5, CCDC150, SLC38A2, CCT6B, VARS1, GGPS1, SDHAF3, BCAS2, GLDC, ZCRB1, GID4, USP54, SPOUT1, SSB, ISL1, ABT1, GRPEL2, ZNF639, RIMOC1, EXOC8, ADSL, ZNF800, PIGO, INSR, MEF2C,
SPATA17, HERC1, ACTR3C, RAB11FIP3, CDK6, CXXC4, R3HDM2, IKZF3, YWHAB, HARS1, OAZ1, ZNF653, PEAK1, SH3RF2, ACSS2, TCF12, NUDT3, HDHD2, NFE2, RWDD3, PPP3CC, ZNF346, ZDHHC3, PPIL2, EIF4EBP3,
BTF3L4, PARL, VDAC1, GCLC, GLIPR1L2, NRDC, ACTR3B, ACOX3, SUMF1, GAB1, APPL1, MSMP, CDCA7L, TAF1A, RASGRP3, AMN, ADAT2, BTAF1, COX7A2L, POP4, ST3GAL6, MBTPS1, CLDN3, RPS19, ZDHHC7,
ICMT, RPE, CLUL1, SUPT6H, DRAM2, PKP2, MAPKAPK5, CLIC5, LRG1, NUDCD3, MAP3K3, NPDC1, USPL1, CCNA2, CXXC1, TMEM106B, UBR7, HS3ST1, SNIP1, GINS4, ERICH6, SLC43A2, TAF11, B2M, SKIDA1,
ANXA4, JUP, NOA1, NEK1, TBC1D31, HACE1, GDI2, CSNK1A1, DHX58, AGPAT5, RTKN2, ARHGAP1, RNF26, GEN1, MLLT6, PEX16, DNAJC2, PTPN11, ZNF783, FANCG, RAB5B, PRDM10, EMC3, FBXW11, CMTR2,
ZNF511, IFT25, C4orf33, CFAP210, CUL4B, MRPL11, HUWE1, YTHDC1, PDPK1, TYW3, EVI2A, KANSL3, TECPR1, SRR, H2AC12, NBPF12, FHL3, SCN9A, GNL2, TMLHE, MAP1LC3B, PHF1, FAM162A, FH, RPS6KB2,
HLA-G, FBXO16, CSTPP1, GIPC2, INPP5F, DCLRE1C, CCDC107, PRSS16, TPI1, LAP3, LRRC56, ANKRD63, TSFM, EID1, FNTA, PCSK7, ERAP2, INTS12, STRADB, ZCCHC2, C9orf85, POLR2I, MITD1, PTPRB, ZSCAN9,
ANKEF1, LRRC49, UBE2H, SCAI, RAB28, TUBB, GCN1, WDR38, TRIM69, SCRN2, EXOC2, COXFA4L3, RAB4B, CHM, NUP153, SMARCE1, IFITM3, MZT2A, RPS7, NUP43, SRA1, USP9X, POLD3, UBA7, ATG4A,
ALKBH5, CFAP73, ZNF629, LGALS3BP, LMTK2, COX5B, PES1, SCLT1, MAPDA, PLK3, SUGT1, CBX4, VCPKMT, AP3S2, DHX29, TFAP2A, EZH1, NEURL2, NDUFA10, GLOD4, IFITM1, ZNF407, ZNF514, TBC1D14, GGA1,
TMEM131, TRIR, TTLL5, PEX10, FCHSD2, RPS10-NUDT3, CDK19, CARS2, SURF2, BCAR3, BFSP1, SUPT3H, EDC4, LEF1, MORN1, SNX5, IMMP2L, RND1, APIP, UBL5, ADGRV1, NSD2, DVL2, ARPC4-TTLL3, THOC1,
PBRM1, ISG20L2, AP4E1, PNPT1, SNAP23, UTP3, RER1, TMEM165, BCL9, USP53, ACP2, DOHH, EFCAB13, TUBB3, SETD1B, PPA2, PARD6A, SCAP, SULT2B1, DYRK3, CDCA3, H2BC13, CFAP43, TMUB2, CUTA,
ATF6B, PIM1, ZNF180, IFI6, FAM204A, RFC1, PHAX, C19orf12, EMC10, NECTIN3, PHETA2, CAV1, ATP11B, BICRA, MYO1E, ZSCAN31, BOD1, EXOSC7, SHPK, PXMP2, SKIC2, CUX1, TAP1, TWSG1, TRAPPC8,
ALDH6A1, COMMD4, OSGEPL1, RBBP6, CPQ, VPS13A, PRMT6, TOM1, ETFB, CAPRIN2, FAM185A, DDX60, CDKN2AIP, RAP1B, BAHCC1, MPG, ZNF843, BDP1, MRPS25, RPS6, POC5, PARP10, TCOF1, FAU, GPSM3,
NRP1, NDUFAF5, RAF1, SYVN1, COG2, TSNAX-DISC1, HACD3, ZSCAN32, ACY1, DCAF12, IL20RA, TRAK1, EPHB4, SPIN4, POLH, CAAP1, NSD3, RTF2, SMARCA2, CATSPERD, RANBP2, STARD10, FAAP24, FAABTP, MAP4K3,
ZNF200, NDUFAF6, HOXA11, CARF, FNDC5, SMIM31, SPRED2, ABHD14B, SIPA1L3, ATF5, GPBP1L1, GPR108, RIPOR3, RTN2, TXNL4B, MAP2K1, STK10, SP5, DPP9, MTTP, CAMTA1, JRKL, PSMB4, RREB1, SIRT3,
IL17RA, BRWD3, UBE2I, NUDT1, UGT1A6, LUC7L3, SPRYD4, PROSER1, RBM14, NASP, NUDT6, LAMP1, MBD5, GPANK1, IFT20, EXOC5, ASRGL1, HSPBP1, ZNF561, CENPA, APAF1, NRF1, MED19, CIAO1, AZIN1,
EPB41L4A, SLC35B3, TENT5A, APBB3, CEP162, TTLL7, HLA-DMB, TNFSF10, GUCD1, MYH9, ZNF81, RAB35, AIM2, NDUFB8, PRR14L, ING3, RCC2, PSIP1, BHLHE40, LRRC40, RRS1, SEC31A, DDX27, CCDC90B, OAS3,
ELP1, PHACTR4, DELE1, MRTFA, ZNF461, HEXD, ROMO1, CFAP418, SSBP1, CCDC121, FOSL2, ULK4, ALDH9A1, ZW10, CNEP1R1, PLCG2, GORAB, LAMTOR3, TMEM222, BLOC1S1, RNGTT, FMNL3, DRC9, PFKFB4, OGFOD3,
DHX15, CELSR3, NCSTN, NDFIP2, FNDC3B, SMU1, CCDC157, ATF3, ZNF354B, GINS3, DCTN4, EIF2S1, LIN9, INO80B-WBP1, ZBTB9, AP1M1, TRIM37, PRPF31, ACTL6A, APOE, SLC29A2, RPL6, LMF2, CNP, NUP42,
ACTMAP, ST3GAL2, GSAP, BLOC1S5, CHEK1, TRIP4, AP1S1, BRWD1, HERC6, METTL16, DGAT2, IL23A, PGAP2, NSA2, PRKACB, RASGRP1, HIKESHI, ZNF280D, COPS2, HSPD1, ADAT1, SZT2, DTYMK, GUSB, MRPS31,
MEGF8, TMED2, CLEC16A, DDX17, CCDC97, ZNF805, ARL5B, COG8, WDR25, CRADD, RPS8, HDAC7, GPSM2, CHRAC1, IGLV1-47, C5orf47, PROCR, SLC9A8, LONP1, PAFAH1B3, ZBTB44, COPA, IGLV2-23, EXOC1, SDF2L1,
PI4KA, MRPL16, NOL8, CCDC184, COQ10B, ZKSCAN1, NELFCD, PHF7, FAM20B, SLC2A1, RHEBL1, BUB3, MYCL, CCDC59, MAFF, OSBPL2, POLG2, STPG4, MRPS24, RPL36, C14orf93, VIM, ISCA2, ZCWPW2, TBC1D1,
BFAR, SLC15A3, INTS9, TRIM25, ACAA1, NUFIP2, EIF3L, TAL1, RALY, CFAP61, WNT2B, FOXP1, RGS9, PDK1, HMGXB3, ZNRD2, SERPINB8, FBXL13, C1orf226, NKAPD1, DNAJC21, CLIC4, DIAPH1, NAV2, VMA12,
RPP38, PHOSPHO2, ZNF785, CHRNA4, MX2, STAT2, CCSER1, CAPG, CD200, TNFRSF1A, TLCD3B, NBN, NUP160, RC3H2, POP1, STEAP4, ERBB2, NCOR1, REEP6, MCTP2, RNF144B, SEPTIN11, SLC9A1, ACOT2, DPM1,
TRIB1, ID3, UBE2A, FAM76A, SLTM, AHSA2P, SLCO5A1, TNS2, EIF3H, PSMC3IP, MTMR2, GCFC2, CENPL, YIPF6, OXNAD1, KRT19, YLPM1, CSTF3, WBP1L, ARHGEF38, PSMB6, XIAP, PDIK1L, LIMD1, PLSCR1,
CLK1, AVL9, NSL1, ZNF267, APOL6, PSMD7, CSPP1, ERG28, RFX5, TUBG2, ST13, RHOBTB3, MYO7A, ANTXR2, HYCC2, NAMPT, DAXX, BBLN, PLK1, LSR, NDUFC2-KCTD14, BRAP, FRMD3, RNASEK-C17orf49, PRKAB1,
RACGAP1, TYW2, UNC45A, ZNF133, CCNT1, CPSF3, HTD2, DROSHA, HOXB9, EFCAB7, ZNF574, GABPB1, FANCD2, UBE4A, PFDN4, METTL3, HAX1, CSNK2A1, ZNF507, ARHGEF1, RBM15, ZNF26, ARHGEF6, ARFRP1, USP14,
MFAP1, HPN, ZNF778, DYRK4, BTN2A2, UCHL3, ATAD2B, CDK16, ETFRF1, ADPRH, TMEM219, LRRK1, ZNF84, PIP4P1, FOXN3, TNFRSF21, MDM4, TENT2, FBXO36, MINPP1, MRPS12, SIAE, CRTC2, HACD2, PEBP1,
PRPF19, TOP3A, ADPRM, ZNF451, C4orf46, HSPB6, APOD, ADM, CCR7, DDIAS, THAP3, PPIG, ELOF1, CAPZA1, CFAP69, TIMM23, TSPOAP1, NOL6, ZNF875, XXYLT1, STAU2, KCTD15, RCAN1, ATOSB, TYMP,
EPS15, DRAP1, HECTD4, ZBTB25, SLC36A1, TMEM203, RERE, ANKHD1, VPS13B, TCHP, GLYCTK, ZNF408, GPHN, ATRIP, CHST6, NR4A3, DNAJB9, DNAAF19, TEX10, RMDN2, TMEM38B, ASPHD2, GPRC5B, CAPN10, ADPRHL1,
SCAMP2, NLN, PSMG4, COPS9, ELOB, TRIM34, TRAJ42, EIF6, HSP90AA1, PSMB9, CDK11A, TRAJ28, CC2D2B, JSRP1, EPSTI1, USP39, C14orf119, SLBP, ELF2, LAMTOR2, SOCS4, FMNL2, GALNT10, ZNF860, KAT5,
AGPAT3, SLC39A8, PRELID1, DYNC1I2, HSPA1L, CEP128, HECTD2, SH2D3A, SPINT2, ZNF391, FGF9, HIPK3, ZNHIT2, ASH1L, NOLC1, PARP12, YY1AP1, KCTD5, ATG4B, ITGB8, NQO2, PRPF38A, NOXA1, EIF5B, RNF121,
ZNF276, MYORG, WWP2, IFNL1, CD46, BLOC1S5-TXNDC5, ZNF174, TSR2, ATIC, MED28, CCDC110, BTG3, SF3B1, ARL4A, METTL26, PRKD2, EIF2D, ALDOA, RPS15A, SP6, CASD1, FNTB, TCIRG1, MAPK9, REXO1,
METTL5, FBXO7, BARX2, CCND2, RETREG2, HMG20A, BOLA1, GNA13, MDC1, TPT1, TCF7L2, MDN1, ZNF710, TAS1R1, GPAM, TSLIG3B, RPL9, HPF1, PROS1, PTPRO, TBC1D15, SYS1, EDEM2, COMMD9, COX7C,
EEF1D, OGA, SLC35F6, PRELID2, TRAF6, SSBP4, SLC4A1AP, MEF2B, NOCT, BPHL, COA1, RABGAP1L, ATF4, TMEM167B, TBC1D8B, KBTBD3, HNRNPH1, SARS2, GFM1, NIFK, UBAP2L, RPH3AL, SELENOK, SNX29, PARP9,
AMBRA1, PSMD11, KLHL23, CCDC28A-AS1, SRRD, GBA1, SLC35F2, ITGAV, DUSP18, DNAJC14, EIF2B5, AK6, CDKN2C, DNM2, PTCD1, TOR1AIP1, DES, FASTKD4, RAG1, THEM4, CCDC87, MECR, OXR1, SLC1A3, LNPK,
RPS14, CASP2, PPP5D1P, NRBF2, DYNC2I1, MGME1, TNFAIP1, PRAME, SLC26A2, ZCCHC8, FKBP14, AK7, ASDURF, KPNA4, CCDC47, ASAH1, EHD4, XPC, HOXA9, ARK2N, SOCS1, MXI1, RBM6, DNAH2, DNAJC17,
EFCAB11, NECTIN1, CWC15, SPRY2, DNAJB2, TMEM126B, MPHOSPH9, DDX54, JAGN1, WDR45B, FSIP1, GSDMD, SPAG7, KCTD18, DGCR8, ENPP3, PSD3, TMCO1, ATP8B1, NUBPL, TSEN54, PCIF1, SMC5, CBX8, DKC1,
PDCD6IP, EIF2B1, THAP12, BLZF1, IFT122, CHLSN, TRIP12, MADD, SPNS2, HMMR, ING1, FBXO33, SPNS1, RASA1, CDC25A, HDLBP, CHMP4A, MAFG, PAN2, FUS, MRPS14, HNRNPU, TTI2, TDP2, MRPL17,
PHAF1, ILF2, ATXN7L1, ARFGEF2, LSM6, MTHFS, DCAF1, FKBPL, IFNA1, CCDC112, HNRNPD, SRGAP3, KCTD7, DHX16, PHETA1, SLC1A5, SMAD3, EEPD1, SLC25A14, CHMP3, LTO1, HLA-B, PRMT3, FBL, ANAPC5,
CACNB2, POLDIP3, ZFP2, ATXN2L, PER3, DNASE1L1, PRR14, MTPN, ACSL1, FBXO24, BRIP1, LY6G5C, GAS2L1, KYAT3, TMEM101, CEP192, USP48, CHCHD5, NLGN1, ZNF202, ZFPL1, XAF1, POLR2M, SP100, PAK6,
CA2, TP53BP2, LIN54, GMEB2, SHC4, DLG2, GARIN5A, NUP98, YTHDF2, POLD2, PDF, C12orf43, ZNF622, ZNF580, MFSD11, AKAP8, APH1B, CCDC28A, RAD54L, METTL2A, TEDC1, FBXW8, ANKS1A, VASP, RPL34,
HAUS8, SLC38A9, GNMT, SMIM7, IL11RA, RPL27A, SPATA6L, ITSN1, FRS3, C19orf48P, ZBTB26, ZNF7, USF1, GSTO1, CDK10, NUMBL, ZNF440, FUT2, PLXDC1, ANXA2R, MRPL1, RWDD2B, TMEM243, ISCU, FBXL18,
HELB, DCAF11, AMPD3, DKK1, SLC35E2A, CRBN, HOXA6, FZD3, MGAT2, GTF2H3, DNMT1, TACO1, CD74, CLPP, SEPTIN2, CARD8, ZNF784, SF3B5, TC2N, ABITRAM, POLR3C, SHOC2, SRPRB, ESYT2, MEIS2,
ASCC2, MBD6, FBXW2, PRMT7, NAPA, LDLRAP1, METTL15, MED16, RFC3, TMEM238L, H3C1, REV1, TMEM91, GIT2, WDR6, UFSP1, NCAPD2, GTF2B, WBP1, CIRBP, IL1R1, TNPO2, RNPS1, RNF43, SPAG4,
LRFN4, TBC1D5, ATP23, GLTP, MAGOHB, CNPY2, UBE2F, CSNK1G3, UQCRQ, DERPC, SYCE2, TSEN2, ARPP19, LSG1, BCAT1, PNKD, PEX12, NTMT1, FRS2, PHLDB1, MCM3, GZF1, MORN2, NXF1, SAMD9,
ASMTL, EFCAB6, CDK17, IFIT5, PTDSS2, WARS1, PIK3R3, CKB, RPL36AL, SLC38A7, TRIM22, VGLL4, SETDB1, BROX, TWF1, TGFB2, DCLRE1A, SRD5A3, LSM2, BLVRA, SRFBP1, PRDM1, SH3BGR, TRMT10C, SREBF1,
DDX50, BCL3, BBC3, SIGIRR, BANK1, RTP4, ZSWIM7, ZNF644, RFT1, EAPP, DIABLO, FOXO4, HLA-C, INAVA, RFC2, PACC1, WASHC2C, PYCR2, CDCA8, TMEM120A, GSS, GEM, RSPH1, CYTH1, TAF5L,
BAD, RIGI, TAF6, MPV17L2, KAT6A, SOX12, SLC44A1, GIN1, UBQLN2, DNAJB11, EPB41L4B, HSPA2, PLD3, NOD1, RBBP4, DUS2, SCMH1, PRKAR1A, RSBN1L, MESD, FADD, POLA1, MAK16, LZTR1, ZNF3,
UHRF2, PRCC, CDC73, MYNN, MCF2L2, SUPT5H, SLC9B1, DGKE, TBX3, ADRM1, TBL3, LRRC42, THOC7, GIPC1, UBR5, INSL6, RNASE6, IL12A, RNF25, ZNF687, TNK1, BLCAP, COPB2, CCDC126, PTPN21,
RUVBL1, TMEM79, RAD51D, AMN1, ATP6V0B, WHRN, FOSL1, IDH1, SH2D3C, TAP2, NRAS, UBXN2A, ACVR2A, LGR6, CLSPN, POU2F3, SLC3A2, DNAJC25, WDR81, SEC14L1, CYP26B1, FNIP1, CIAO2B, RGS2, CAPNS1,
ASXL2, IGFL2, PDE4A, HECTD1, RMDN1, GJB3, APOL3, KDM4C, TIGAR, CUL5, WDR47, PPCDC, MST1, FAHD2A, VPS50, SLC20A2, GABPA, C12orf76, PRPF40A, DHX57, MYO9B, UBAP2, FBXO38, SLC75A1, TMEM45B,
CLOCK, RFXANK, HMGA2, KCNIP2, SLC35A1, MTREX, PCGF1, HK1, DEDD, ACP5, GDF9, METTL4, FBXL5, PKP4, CNNM4, MRPL39, CCNJL, IBTK, LIN7C, HOXB4, TJP3, HLA-DRA, RCSD1, PNRC2, TSG101,
ALKBH2, PPAN, THRB, HADHA, PATL2, AFMID, ATP6V1H, COIL, POLR2A, ZAR1L, ZNF488, ARFIP2, COX16, TMEM14B, TRAM1, ORC2, LRP10, HDAC6, CDON, REPS1, RPL10A, TEX9, ZNF282, RAD51C, AMER1,
TPGS2, CCT6A, SYNJ1, EMP1, RRM1, SLC25A37, NUP188, ARID1B, ANKRD42, ZNF75D, NDUFS6, EXOC3L2, SETD2, MOCS3, RAB30, ZBTB35, TPM4, AIP, TRAJ41, ADGRL1, THAP2, UQCRC1, TM9SF2, SP110, TFG,
CREB3L4, BLOC1S4, CNOT7, SENP1, PCCB, SPDEF, C6orf89, TRPM7, FN3K, AP2S1, SPATA1, CAMKMT, FOXRED2, FSTL3, POMP, NDUFB3, PDE8A, TMEM62, LTN1, NUDCD2, IGFLR1, B3GALNT2, PSMB8, WBP11, TP53,
PITHD1, KDM6B, RAB10, ARL8B, EOLA1, DUS3L, SRSF5, WDR82, IL15, PREPL, GEMIN4, OTUD6B, TYMS, PXYLP1, ANAPC4, PIWIL4, P4HA1, CERS6, ANKMY2, TBCCD1, BORCS8, ADIPOR1, MYL6B, DAP3, IFIT3,
KIF1B, PTP4A2, FAM110A, MISFA, NOS3, LIG4, CORO7, NABP1, NKTR, MACC1, ANK3, UTP20, RPL37A, TMEM254, TIMM22, AAR2, ADNP, ZKSCAN2, BCS1L, KIAA1958, CKAP5, TIPE1, POLR1A, AGL, TAF5,
UBE2B, DYNC2H1, MICAL2, GLA, GALK1, ARHGAP11A, MTFMT, IL15RA, AARS2, DZIP3, HIRA, STAM2, UEVLD, HNRNPUL1, RNF139, YES1, FZD4, RSRC1, ZNF264, IRF5, RCCD1, DUSP4, LARP1, PMS1, TRAPPC14,
CD274, SHFL, SRRM5, MECOM, AHCYL2, RPL38, ZNF552, L3MBTL3, NUB1, ALKBH6, TYW5, DDX39B, LBX2, FBXO15, RBL1, TM2D3, FAM133B, HPS5, CAPRIN1, GTSF1, ADAMTS6, TADA3, KDM3B, SMG1, TAF1D,
BANP, CNPPD1, EEF2, H6PD, CCNB3, SPSB3, KAT8, GNAL, SF3A3, HSPA1A, CERT1, BZW2, LPCAT4, TEX14, PSPH, KLHL27, RPS12, FGGY, IFT172, MPHOSPH10, KRR1, VPS51, NDC80, CEP76, UBE3C,
CCDC9, NIPBL, MRPL4, GALNS, RBM43, PRCP, ZBTB41, SEC61B, IFT52, CORO7-PAM16, ANKRD40CL, XRRA1, UMPS, ERG, MAP3K5, SP140L, AOPEP, TNRC6B, RNASEH2A, CWC27, SRCIN1, PRPF6, NCOA1, RTL10, ZMPSTE24,
IFRD1, USE1, KDM2A, KDM4D, RNF115, RWDD2A, G3BP1, UBA52, FBXO45, CTNS, WDHD1, COPS3, MIB2, SYS1-DBNDD2, UCHL5, OR2AT4, TRA2B, DLG4, MDM2, PLEKHA8, RNF207, TPRA1, NEK4, H2AC14, ATP5MF,
SPCS1, ZYX, PPP1R35, ATE1, DOLK, MAGI1, HMGB1, RAB12, STK32C, MBTPS2
